microRNA set: medium-chain-aldehyde dehydrogenase activity (GO:0052814)
Species: Homo sapiens
Database: miEAA, GO Annotations indirect mature

microRNAs (3):
- hsa-miR-155-5p
- hsa-miR-193b-3p
- hsa-miR-7-5p
